Transcription factor: CENPT (centromere protein T)
Species: Homo sapiens
Database: TFLink, small- and large-scale evidence

Targets (15):
STAP2, H2BC4, H2AC14, H2BC13, ZNF19, ARMC1, H2AC11, H2AC7, H3-3A, RGS1, GNAS, H2BC3, CDK1, MPND, H2BC14
